Organism: Homo sapiens
Source: Human Phenotype Ontology gene annotations

Genes with this phenotype in their diseases (1):
- COL2A1 (collagen type II alpha 1 chain): vitreoretinopathy with phalangeal epiphyseal dysplasia (OMIM:619248)

Further genes annotated to more specific terms (42):
NEK1, EIF2AK3, PRKAR1A, TRIP11, NPR3, BNIP1, RMRP, MRPS28, RUNX2, MIR140, ATR, TRPS1, RAB23, MIA3, TONSL, ARSL, IFT140, KCNH1, ERCC6, IHH, NPR2, KIF15, SRCAP, TRAPPC2, FGFR3,
IFT52, MGP, COG4, BMPR1B, EVC, IFT172, RAD21, FLNA, TRPV4, COMP, GPX4, ERCC8, GDF5, EXT1, BGN, EVC2, DYM

Phenotype: Abnormal epiphysis morphology of the phalanges of the hand
Abnormality of one or all of the epiphyses of the phalanges of the hand. Note that this includes the epiphysis of the 1st metacarpal. In contrast to the metacarpals 2-5, the first metacarpal is embryologically of phalangeal origin and as such equivalent to the proximal phalanges of the digits 2-5 (whereas the proximal phalanx of the thumb is equivalent to the middle phalanges of the other digits).
Identifier: HP:0005920
Parent terms: is a Abnormal finger phalanx morphology; is a Abnormal hand epiphysis morphology
Child terms with annotated genes: Premature fusion of phalangeal epiphyses (1); Thin proximal phalanges with broad epiphyses of the hand (1); Abnormality of the epiphyses of the 2nd finger (3); Abnormality of the epiphyses of the 3rd finger (1); Abnormality of thumb epiphysis (3); Absent epiphyses of the phalanges of the hand (1); Cone-shaped epiphyses of the phalanges of the hand (30); Enlarged epiphyses of the phalanges of the hand (2); Ivory epiphyses of the phalanges of the hand (6); Pseudoepiphyses of the phalanges of the hand (5); Small epiphyses of the phalanges of the hand (2); Epiphyseal stippling of finger phalanges (3); Triangular epiphyses of the phalanges of the hand (1); Abnormality of the epiphyses of the distal phalanx of finger (7); Abnormality of the epiphyses of the middle phalanges of the hand (3); Abnormality of the epiphyses of the proximal phalanges of the hand (6)
